Organism: Pseudomonas aeruginosa PAO1
Source: Gene Ontology annotations
Aspect: biological process
Evidence codes: IBA biological aspect of ancestor

Genes annotated directly: involved in, IBA (4):
lpd3, lpdG, lpdV, sth

GO term: 2-oxoglutarate metabolic process
The chemical reactions and pathways involving oxoglutarate, the dianion of 2-oxoglutaric acid. It is a key constituent of the TCA cycle and a key intermediate in amino-acid metabolism.
Identifier: GO:0006103
Synonyms: 2-ketoglutarate metabolic process; 2-ketoglutarate metabolism; 2-oxoglutarate metabolism; alpha-ketoglutarate metabolic process; alpha-ketoglutarate metabolism; alpha-oxoglutarate metabolic process
Parent terms: is a dicarboxylic acid metabolic process
